Gene set: fish
Species: Homo sapiens
Database: Harmonizome dataset GeneRIF Biological Term Annotations
Set type: biological term
Association: gene-biological term associations from literature-supported statements describing functions of genes
Measurement: association by literature curation

Genes (142):
- ABL1 (ABL proto-oncogene 1, non-receptor tyrosine kinase)
- ACACA (acetyl-CoA carboxylase alpha)
- ACLY (ATP citrate lyase)
- AKT1 (AKT serine/threonine kinase 1)
- AKT2 (AKT serine/threonine kinase 2)
- AKT3 (AKT serine/threonine kinase 3)
- ALK (ALK receptor tyrosine kinase)
- ALOX5 (arachidonate 5-lipoxygenase)
- APC (APC regulator of Wnt signaling pathway)
- APOE (apolipoprotein E)
- APP (amyloid beta precursor protein)
- ASTL (astacin like metalloendopeptidase)
- ATM (ATM serine/threonine kinase)
- AURKA (aurora kinase A)
- AURKB (aurora kinase B)
- BCL2 (BCL2 apoptosis regulator)
- BCL6 (BCL6 transcription repressor)
- BCR (BCR activator of RhoGEF and GTPase)
- CBFB (core-binding factor subunit beta)
- CCND1 (cyclin D1)
- CCR8 (C-C motif chemokine receptor 8)
- CD177 (CD177 molecule)
- CD36 (CD36 molecule (CD36 blood group))
- CD3G (CD3 gamma subunit of T-cell receptor complex)
- CD44 (CD44 molecule (IN blood group))
- CD79A (CD79a molecule)
- CDK4 (cyclin dependent kinase 4)
- CDKN1C (cyclin dependent kinase inhibitor 1C)
- CDKN2A (cyclin dependent kinase inhibitor 2A)
- CETP (cholesteryl ester transfer protein)
- CHD1 (chromodomain helicase DNA binding protein 1)
- CHIC2 (cysteine rich hydrophobic domain 2)
- CHSY1 (chondroitin sulfate synthase 1)
- CRELD2 (CRELD disulfide isomerase 2)
- CSF1 (colony stimulating factor 1)
- CSMD1 (CUB and Sushi multiple domains 1)
- CSMD2 (CUB and Sushi multiple domains 2)
- CSMD3 (CUB and Sushi multiple domains 3)
- CTNS (cystinosin, lysosomal cystine transporter)
- CYP1A1 (cytochrome P450 family 1 subfamily A member 1)
- CYP1B1 (cytochrome P450 family 1 subfamily B member 1)
- DAZ1 (deleted in azoospermia 1)
- DKK4 (dickkopf Wnt signaling pathway inhibitor 4)
- EGFR (epidermal growth factor receptor)
- EML4 (EMAP like 4)
- ERBB2 (erb-b2 receptor tyrosine kinase 2)
- ERG (ETS transcription factor ERG)
- ESR1 (estrogen receptor 1)
- ETV6 (ETS variant transcription factor 6)
- EWSR1 (EWS RNA binding protein 1)
- EXT1 (exostosin glycosyltransferase 1)
- EXT2 (exostosin glycosyltransferase 2)
- FADS1 (fatty acid desaturase 1)
- FADS2 (fatty acid desaturase 2)
- FIP1L1 (factor interacting with PAPOLA and CPSF1)
- FKRP (fukutin related protein)
- FOXO1 (forkhead box O1)
- GAB1 (GRB2 associated binding protein 1)
- GAB2 (GRB2 associated binding protein 2)
- GABPAP1 (GABPA pseudogene 1)
- GNAS (GNAS complex locus)
- HIRA (histone cell cycle regulator)
- IGH (immunoglobulin heavy locus)
- IL1B (interleukin 1 beta)
- ILK (integrin linked kinase)
- INS (insulin)
- IRF4 (interferon regulatory factor 4)
- ITGA1 (integrin subunit alpha 1)
- ITGB1 (integrin subunit beta 1)
- JAK2 (Janus kinase 2)
- KDR (kinase insert domain receptor)
- KIT (KIT proto-oncogene, receptor tyrosine kinase)
- KITLG (KIT ligand)
- KMT2A (lysine methyltransferase 2A)
- KRAS (KRas proto-oncogene, GTPase)
- LARP4 (La ribonucleoprotein 4)
- LCAT (lecithin-cholesterol acyltransferase)
- LPA (lipoprotein(a))
- MAML2 (mastermind like transcriptional coactivator 2)
- MAP3K13 (mitogen-activated protein kinase kinase kinase 13)
- MDM2 (MDM2 proto-oncogene)
- MIR125A (microRNA 125a)
- MIR21 (microRNA 21)
- MLH1 (mutL homolog 1)
- MLLT10 (MLLT10 histone lysine methyltransferase DOT1L cofactor)
- MME (membrane metalloendopeptidase)
- MSH6 (mutS homolog 6)
- MTAP (methylthioadenosine phosphorylase)
- MTHFR (methylenetetrahydrofolate reductase)
- MTTP (microsomal triglyceride transfer protein)
- MYB (MYB proto-oncogene, transcription factor)
- MYC (MYC proto-oncogene, bHLH transcription factor)
- MYCN (MYCN proto-oncogene, bHLH transcription factor)
- NAV3 (neuron navigator 3)
- NCOA2 (nuclear receptor coactivator 2)
- NOTCH1 (notch receptor 1)
- NR0B1 (nuclear receptor subfamily 0 group B member 1)
- NR0B2 (nuclear receptor subfamily 0 group B member 2)
- NR2E1 (nuclear receptor subfamily 2 group E member 1)
- NR4A3 (nuclear receptor subfamily 4 group A member 3)
- NTRK3 (neurotrophic receptor tyrosine kinase 3)
- NUMA1 (nuclear mitotic apparatus protein 1)
- NUP214 (nucleoporin 214)
- NUTM1 (NUT midline carcinoma family member 1)
- PCM1 (pericentriolar material 1)
- PDGFB (platelet derived growth factor subunit B)
- PDGFRA (platelet derived growth factor receptor alpha)
- PLAG1 (PLAG1 zinc finger)
- PLCZ1 (phospholipase C zeta 1)
- PML (PML nuclear body scaffold)
- PPARA (peroxisome proliferator activated receptor alpha)
- PPARG (peroxisome proliferator activated receptor gamma)
- PRKCI (protein kinase C iota)
- PTEN (phosphatase and tensin homolog)
- RARA (retinoic acid receptor alpha)
- RB1 (RB transcriptional corepressor 1)
- RET (ret proto-oncogene)
- RUNX1 (RUNX family transcription factor 1)
- RUNX2 (RUNX family transcription factor 2)
- RUNX3 (RUNX family transcription factor 3)
- SDC1 (syndecan 1)
- SLC2A1 (solute carrier family 2 member 1)
- SOX5 (SRY-box transcription factor 5)
- SREBF1 (sterol regulatory element binding transcription factor 1)
- SRY (sex determining region Y)
- STAT6 (signal transducer and activator of transcription 6)
- STC2 (stanniocalcin 2)
- TBX1 (T-box transcription factor 1)
- TCL1A (TCL1 family AKT coactivator A)
- TFE3 (transcription factor binding to IGHM enhancer 3)
- TMPRSS2 (transmembrane serine protease 2)
- TP53 (tumor protein p53)
- TPO (thyroid peroxidase)
- TRA (T cell receptor alpha locus)
- TRB (T cell receptor beta locus)
- TRD (T cell receptor delta locus)
- TRG (T cell receptor gamma locus)
- UTS2 (urotensin 2)
- WT1 (WT1 transcription factor)
- YWHAE (tyrosine 3-monooxygenase/tryptophan 5-monooxygenase activation protein epsilon)
- ZAP70 (zeta chain of T cell receptor associated protein kinase 70)
- ZNF84 (zinc finger protein 84)
